posterior kidney
Danio rerio, FishEnrichr library Phenotype GeneRIF Predicted zscore

Set type: genes predicted for the term from their co-expression with genes already linked to it

Genes (114):
panx1a, sox3, cdc6, etv4, arf5, ryk, metap2b, cdc25b, nipblb, dkc1, ezh2, lft2, etv5b, dvl2, noto, alcamb, gata6, sall4, msgn1, nom1, mapk14a, fgf3, eve1, cdx4, asb11,
fbl, smarca4a, cyp26a1, ddx39ab, wnt11, vrtn, esco2, her7, foxi1, ddx27, gar1, ror2, pes1, rac1a, stm, sae1, tbxta, id1, arf1, dhx16, nucleolin, ssrp1a, her1, hspb1, efnb2b,
dld, sox11b, grhl3, ctcf, rbmx, hcfc1a, kri1, mych, cxcr4a, polr1d, cdt1, dpy30, hes3, akap12b, irx7, tdgf1, wnt5b, hes6, bmp2b, sox32, crabp2b, vgll4l, ncaph, racgap1, tp53,
fzd7b, lft1, selenoh, smad5, nop10, hdac1, slc43a1a, apela, gpc4, rarab, foxa3, snai1a, ruvbl2, smo, elavl1a, ajuba, bms1, gsc, nxt2, pou5f3, yap1, her5, ybx1, ccnd1, tbx16,
gbx1, ttk, prim1, snu13b, snw1, vox, psenen, sec13, ism1, vangl2, gspt1l, nog1, sfrp1a, pnn
